microRNA set: Mplkip
Species: Mus musculus
Database: miEAA, miRTarBase mature

microRNAs (5):
mmu-miR-1251-5p, mmu-miR-187-3p, mmu-miR-338-5p, mmu-miR-3057-3p, mmu-miR-22-3p
